Organism: Rattus norvegicus
Source: Reactome, Enrichment Map gene sets
Note: members projected from human orthologs

Genes (4):
Hrh3, Hrh1, Hrh2, Hrh4

Pathway: Histamine receptors
Identifier: R-RNO-390650.1
